Organism: Homo sapiens
Source: Harmonizome dataset Allen Brain Atlas Adult Human Brain Tissue Gene Expression Profiles
Set type: tissue
Association: gene-tissue associations by differential expression of gene across tissues
Measurement: gene expression by microarray

High expression (1200):
SLC43A2, TINAG, LOC643201, NRSN1, LOC100240734, MOCOS, SERPINA1, EPCIP, CD83, BMP5, TLL2, CD163L1, RAB6A, KRT18, MTMR4, FAM225B, IMPG2, MFNG, NXPH2, LINC02381, TRAPPC3L, MSX2P1, GRIK1, CHST8, KRT18P65,
MVK, OTULINL, SDCBP, CAPN12, AOX1, PDCD6IP, THSD7B, EFR3A, SYT10, PTPRU, NSF, DPY19L1, FANCL, GRM8, ABTB3, GLS, BDKRB2, HOXA4, TBC1D8, VEPH1, SDR16C5, KRT18P55, RERG, F8, IKZF1,
HOXA3, GBP2, ROBO2, LOXL2, RIGI, THBS1, FLJ12825, KCNS3, PTPN20, TNIP3, DENND1C, FHOD3, GULP1, INGX, PITPNA, SEC14L4, SEMA3A, TMEM74B, CDH7, TBC1D30, CCNB1, EGFLAM, FAM43A, SIGLEC10, IRX2,
KLF7, NDST4, MAB21L2, SDK2, DLG5, BAALC-AS2, MIS18BP1, ESRRG, RFLNA, WDR11, ARHGAP24, CUBN, CD8B, LGI1, SBSPON, GPRASP3, ECM1, FAM225A, ADAM33, SLC24A4, VAV1, TMEM120A, EHF, TMEM191A, PIK3CB,
MYBL1, KLK10, GPC5, GGH, FILIP1L, MS4A7, IL10RA, MIR100HG, UST, RASGEF1B, IGF1, NAA80, NAPG, RNFT2, ELOVL4, SLC4A8, CYP3A7, EPDR1, B3GNT8, TMEM191C, HOXB2, AQP3, PCSK5, EFHD2, IGFBP1,
RAB6D, HOXC5, SPAG1, TMEM245, OXR1, SEC31A, MPP1, HCRTR2, DMKN, HOXB4, KCNQ5, ARL2BP, CARD10, C1RL, TMEM117, ARMH4, OS9, OGFRL1, MTX3, PRSS23, INPP5K, C11orf96, CD99L2, LY96, LYPD5,
MAPK8, TNFAIP2, MYC, PSORS1C1, SLC9B2, UBASH3B, GPR132, CYP26B1, CASC15, KRR1, TIMCC, RHOV, MTHFD2, MAP6, APOL2, SH3BGRL2, OSGIN2, DDIT4L, SLFN11, ELMO1, ASPG, SPNS3, SIPA1L2, GADD45A, AKAP6,
CRTAC1, LRRN1, IL6R, CPEB3, CTHRC1, RSPO4, STEAP3, PIGW, HDHD2, PGP, ADGRF1, WDR70, BARHL1, MYRFL, TXN, NRG1, LRBA, IRX1, RNF175, BEAN1, PLPP4, LOX, TSPAN2, CHRM2, FHAD1,
GLYATL1, KCNC4, MIR4435-2HG, PPIP5K2, ZMAT4, GPAT3, CCDC137, UBLCP1, PCP4L1, GBP5, LPIN2, CYTOR, BMERB1, CFAP36, RGS6, PPM1L, ARL4C, PTGER4P2-CDK2AP2P2, GCOM1, RASGRP1, ANXA3, NUP50, RFPL1, ST8SIA4, WDR45,
TRADD, PLBD1, SYN3, CYP11A1, EME1, NOXO1, LOC100240735, SFRP1, AAGAB, PAQR5, CHST4, SIX4, PLEKHG4B, NOS1, BEND6, SYNJ1, KCNE4, HOXA2, CPNE9, EGF, CADPS, PHLPP2, FZD6, LIG1, LRP5L,
HOXB3, GFER, ZNF423, TCHH, THEMIS2, ANKRD7, ST3GAL6, CRYBA2, AKR1B1, SLC36A4, PIAS2, HS3ST4, FAM161B, CTXN3, BCAP31, FER1L4, ECT2, LILRB2, TPH2, SIGIRR, FOXP4, HLA-DMB, SULF2, KRTAP5-8, LDHD,
UTRN, FAM3B, ARL6IP5, TMEM69, NKIRAS1, TDRD5, CD247, OASL, CDS1, SERGEF, INA, IRX2-DT, ZDHHC6, ACER3, PLA2G3, RFX5, CNTNAP5, LILRB3, PAFAH1B2, FLOT2, MAP2K4, TMEM243, NSUN6, LRPPRC, DHRS7,
INPP5F, B3GALT4, PARPBP, USB1, CRACD, CASS4, CHP1, BMP3, IFI30, USH1C, TOM1, ADCYAP1, LYSMD2, MYBPC2, RGS1, CDHR1, CAPN5, PLS1, DPP6, RETREG1, HERPUD1, MTLN, LCA5, DNAAF19, STX1B,
ODAD3, SCIN, DYNLT3, VPS4A, MLLT11, CDCA5, APLNR, REEP5, HYAL3, SPTAN1, DLEU1, SLC16A4, FEN1, NGRN, SPHK1, TNFRSF12A, KIF2C, SLC30A10, IGFBP6, CHD6, HLA-DQA1, QRFPR, ELAVL4, ARL6IP1, TTBK2,
PDHX, TAF4B, AKTIP, ROPN1L, CLTB, CLSTN2, SNAP91, GPR63, PHKB, C8orf34, AP3M2, NAPB, PRPSAP1, AP1S2, DDIT3, SLC2A6, CD69, FAM135B, AOAH, WHRN, MYL5, TLR2, ULK4P3, RNMT, DOK3,
CLEC7A, HAMP, NDRG4, SOD2, KLHL35, MAP3K8, HOXA5, HEATR5A, MAN1B1-DT, RTL8C, DYNLRB1, DTX4, OSBPL5, SLC16A6P1, MFSD6, FAM86C2P, SLED1, RNF19B, TK2, LOC728743, NEK1, SLC8B1, PGM3, LTBP4, PALM3,
HOXB6, DYM, ADPGK, ATP1A3, SLIT3, BLID, SLC17A6, SAMD5, RAB6C, CXCL8, TRIM58, SHQ1, NLRP1, NDUFAF4, FKBP2, LRP11, MS4A6E, MS4A4A, PGBD4, BAG4, ESYT1, CNGA3, GPCPD1, ACAT2, ATP11C,
ACTC1, CFI, PAPOLG, DNAJC6, SLC16A6, C6orf141, POLE3, CDKN3, MAFF, OSM, RUNX1, LINC00652, B3GAT2, SYT15, IFI27L1, SCN1A, RHOF, FEV, SLC25A32, YWHAG, SLC49A3, ADAM28, STON1, GPX8, SMAD5-AS1,
KLHL6, UBE2Q2, CEBPD, PI4K2A, SANBR, MS4A6A, SKAP1, VEGFA, LOC440461, CGB5, TENM4, FAM110A, SGPP2, ATP6V1B2, CCDC91, ANK2, COL14A1, LOC389705, PIK3CD, QPCTL, ARRDC4, STAR, POU2AF1, MYG1, DSTYK,
GPR183, METTL15, PABPC1L2B, PDE5A, RIMKLA, EIF2AK1, JHY, CCDC163, KANK4, LYLDT1, SMIM11, HSPBAP1, HOXD3, CDT1, PKM, CCDC184, GHRL, RNF19A, KLHL13, WDR41, CD44, HEATR5B, MRPL52, COPG1, GNL3,
TSKU, LRRN4CL, KATNAL1, TRMT6, OSCAR, GDI1, ATP1B3, CHI3L2, CDH23, HS3ST5, RNASE6, C1QC, CHRFAM7A, MDFIC, MRPL1, VSTM2B, DSTN, CELF2, CAB39, MYO1A, KCNMB1, GLB1L2, TLR6, LILRA4, LMLN,
KCNN4, GPR143, RAB3GAP1, S100A4, LSAMP, STXBP1, EPS8, STBD1, SEC23A, AUNIP, PFKFB3, TXNRD3, HABP4, RASSF5, STPG2, NKRF, TLR1, CPSF3, FCGR2B, WNT11, ALDOB, C19orf12, HLA-DQA2, LGALS1, NDRG3,
HSPA4L, XRCC5, SH3BGRL, VMO1, SKA3, SLC2A3, HLA-DMA, PALD1, PRSS2, MAGED2, NHLRC1, TBC1D4, IL6ST, SMIM3, PPP1R3D, CCDC92, PLA2G7, PTGES, CTSZ, CSNK1D, CBLN2, MCF2, ALKBH6, ITGBL1, ASAP2,
RAB20, OR13C2, SGO2, SPA17, SLC2A9, TFEC, EPB41L3, STK39, MAP7D2, CBR4, IL1RAPL2, KCNH2, CAPN1, CAST, RPH3AL, AHNAK, GLRX3, FBXO28, HCLS1, BEND5, GTF2E1, LOC729680, PLEKHM3, SLC23A2, NAT10,
LOC100288798, AFG3L2, KIF11, CLTC, STARD8, NBPF22P, EFR3B, FASTKD2, UBE3C, MRPS15, RAC2, SLC11A1, LUM, LOC100130746, SLC39A8, WWTR1, TMEM45B, DEF6, FCGR2A, AKAP13, BCAT1, GTF2H3, COL21A1, PTPRC, GLTPD2,
CXCR4, CFAP221, ZNF75A, LOC441666, CNIH1, CCL2, RAD51, MOGAT1, EYA2, MAP3K7, TRIM37, TGIF1, TTK, RASAL3, ANXA5, OLR1, CACNA1I, STAC2, S100A10, RCAN2, NUB1, IDH3G, SLC22A13, COX7A2L, AZIN1,
IL18, MGAT5, RXRG, NCOA7, GOT1, PARD6G, FLOT1, MESP2, TAB3, SRPK2, PRKG2, ATP1B1, TMC8, MMP15, IER3, TRH, PAM, DACH1, CMKLR1, PODXL2, STMN3, FHIP2B, NCR2, DNAJC5, MTTP,
ZNF683, MAP1B, PHACTR2, CALB2, BCL2L13, MSANTD3, SLCO4A1, RNF182, HAVCR2, PPP2R5D, B4GALT6, SRY, ATP6V1E1, KPRP, SLC25A46, KIAA0319, MARK1, BTN3A3, HSPB8, CP, MRC2, IL4R, TMPPE, DYSF, CREB3L3,
FLJ23867, ADAM21, ARL8B, LST1, CHRM4, KCNIP4, KRTAP19-2, ARHGAP15, BCO2, PRKAG2, RTN3, KIF21A, GYG1, EPHA7, MGST3, SRD5A1, GHITM, ADCY8, MAEA, TPBG, SPOCK2, HYOU1, AMDHD1, HERC3, GADD45B,
PPP2CA, TTC9, VASH2, JUNB, PPP1R13L, DNAJC18, SLC3A1, FYB1, SLC12A6, STRADA, MEAF6, CD99, DRD5, VAPB, AQP11, NPR2, PDLIM7, ARHGEF16, ITSN1, FUOM, GPD1L, SEMA3C, CPLX3, CCRL2, FAM13B,
SEMA3D, WDFY4, HOXA7, DEFB123, STN1, TMEM44, COTL1, OGDHL, PHEX, C2, PLA2G4E, FBXO2, GATA2, RNF14, ACVR1, AIDA, PPP1R12B, CLEC1A, RUVBL1, UGT2B28, LPCAT4, CLGN, SLC25A40, COX6B1, ASAP3,
HLA-DRA, GCHFR, PRDX2, FANCI, CNTNAP2, NIPSNAP3A, ZC3H12D, ZNF558, BBS7, ADD2, LINC00515, SAMD9, VPS8, ZMPSTE24, ADAMTSL2, GFAP, CFAP184, DYRK4, MYO7A, PCNT, DRAM1, GHDC, STAU2, CYSRT1, HPF1,
CYSTM1, CFAP92, SLC4A3, CH25H, VPS35, DYNLT5, METTL21A, RAB31, TGFBR1, SESN1, SRGN, GBP6, PREPL, RSPH14, AMER1, BAG2, C1S, ENTPD3, GDF15, FOCAD, STMN2, DGKG, IMPDH2, BLNK, CDHR3,
GARS1, AP3S1, CASC2, MGP, CD74, LINC02693, TAFA1, VPS50, GPR176, DSC2, UBAP1, DYNC1H1, C8G, TIMCCP1, BLVRA, PABPC1L2A, RUSC1, WNT3, CLEC2L, ALOX12P2, EIF2AK4, CCDC127, CYTIP, RET, LIFR,
DRC10, EIF5A2, SIK1, FRZB, TUBB3, TTC39B, RPS6KA2, RANBP6, SH3D19, ANKRD62, ARL1, ADSS2, BIRC2, TUBA1C, ABCC4, LOC100130938, DIRC1, FUNDC1, SLC25A22, OR14C36, DNAI7, OSBP, ACTR10, MDGA2, TBC1D19,
OR2L13, SFRP4, PLEC, TOMM70, SRPRA, ZDHHC3, HK2, MIR22HG, MILR1, ZNF165, TXLNB, VAPA, SMC2, SPPL2C, MYO1F, FOXD4L4, NABP1, WARS1, PRR13, TMEM141, BTNL9, ATP8A2, RGS8, IDH3A, HLA-DOA,
F5, APOL1, CCDC141, COX6C, EEF2KMT, FGD3, MADCAM1, ACTG2, MGST2, TRPC1, MRPS27, NFKBIZ, C15orf62, ARHGAP12, MASTL, ASNS, PTX3, TNFRSF1A, CYP4F12, FCGR3A, SLC25A3, SLC6A4, SNTG2, SPACA3, AAK1,
CYTH4, ZMAT3, SETD4, CSF2RA, IGSF6, ITGAX, BPHL, CSK, MYH11, PRKACA, IGLON5, PTPN21, ISG15, CHORDC1, CRCT1, CRKL, UBE2O, CYFIP1, TNFSF13B, LRRC49, URB1-DT, MEAK7, RAB39A, DRC3, KCTD21,
ZDHHC15, OR5T3, SERPINB9P1, RUBCN, DPYSL3, ADGRD2, GXYLT1, VAMP4, ANKRD29, MAP1LC3B, LOC646050, OAZ3, EEA1, TDH, ATP5MC3, SPRR2G, APIP, CNNM2, FZD4, BANK1, FCGR1BP, NFU1, HMGB2, GPRASP2, CDKN1A,
HSPA9, HSPB1, ARPIN, KATNAL2, UBD, CLCN6, CCDC152, MSR1, EPN3, LRRC27, LAMP5, GJA8, OGDH, ME3, CTBP1, SLC15A3, SLC4A9, SNHG14, SLFN5, TTC1, ATP13A2, IGFLR1, CD68, SEMA7A, SLC43A3,
SH2D2A, TRMT112, IGFBP3, SHC4, PACSIN2, CAPS, NCAPG, ATF2, ATAD1, AGTPBP1, MROH5, ZBED1, UBE4B, RHBDF2, MRGPRE, MCF2L-AS1, KCNJ5, TCP11L1, IMMT, MCAT, VAMP1, SNX31, GOT2, GTPBP10, HLA-DPA1,
MPEG1, PAX8-AS1, SLC8A3, ST6GALNAC3, SOD1, RBM3, RPN1, IFT54, CPLX1, MRPS21, LSG1, SLC7A6, LY86, SMOC2, SDSL, NDUFS1, GRSF1, PROC, BICDL2, PF4V1, RELL2, MOB1A, STPG1, UBE2D3, SP140,
CARD11, SYK, GRIK3, XXYLT1, TAGLN2, SERPINA3, RUFY3, DACT2, ALKBH5, ARHGAP45, TJP2, GCAT, HSP90AB1, UCK2, EIF4G3, FAM174B, TCP1, WDR7, HSBP1L1, MPI, LOC727803, DCTN1-AS1, XKR9, MAP1LC3BP1, CLEC17A,
UBQLN1, TMEM97, PCDH12, LAIR1, TRNP1, CCDC40, RLIM, TFDP2, NIBAN1, CD109, CD84, ZYX, ARHGAP27P1, ZFP36, CMBL, WBP2, ABRAXAS1, APLP2, MFSD2A, PYROXD1, VCF2, OSTF1, CCDC87, SLPI, AKR1C1,
LRRC46, LPAR4, LNP1, ASB9, GAL, MX1, TUBA1B, ZNF517, RBM34, SKIC3, COL3A1, ATP5PO, HIPK3, RWDD2A, UQCC1, AK1, CRISPLD1, HPGDS, SARS2, CSGALNACT2, CCDC74B, PDK1, CAMTA1, FABP6, RNF26,
SV2B, CRIM1, KDM7A-DT, PRR16, C1orf174, DDR2, H2AX, C5AR1, PRR13P3, RABAC1, SLC24A2, LILRB1, ADPRH, SLC7A1, LINC00654, RP9P, TARP, TOB2P1, SWAP70, PLXDC2, RLIMP3, ANO1, KIF23, GLB1L, ANGPTL6,
SNX10, OPRK1, CHIC1, ZBTB1, ATP5F1C, SSC5D, NPCDR1, SERINC1, TREM2, HCST, DCAF4, MPO, SLC38A1, PLS3, HESX1, DUSP1, ANKRD55, CTSS, GSTT1, PSMC5, RCCD1, EMILIN1, RFK, PTGER4, MCAM,
LOC729739, ZNF646, ZNF319, EBPL, DOCK8, ZNF731P, FBXO43, CHGB, PLEKHG1, KIF3C, AHNAK2, CITED2, LY6K, TOMM40, HMOX2, CRIPTO3, PDGFA, APOLD1, UBE2V2, CD4, EVI2B, WWP1, LAT2, NEFH, USP35

Low expression (404):
PPP1CC, OPCML, DLL3, MAPK3, SNTG1, CCDC28B, TRIB2, SEPTIN8, SPHKAP, SEL1L3, KIT, AKIP1, MAGI2, THAP2, ERH, EGLN1, TMEM263, NLGN1, RXYLT1, MSANTD1, VSTM2L, ANAPC4, RALYL, HSD17B6, CACNA1G,
GRIN2A, HIRA, GRIA1, HPCA, ZBTB8A, FLRT3, ARRDC1-AS1, KCNMB4, GAD1, ELMO2, MST1R, SSBP2, SORCS3, CALB1, FUT4, ASIC2, TIAM1, BSPRY, RYK, PGAP3, GNG4, SMIM15, GALNT18, NUDT16L1, TET2,
INSM1, ERGIC2, DHX32, POLR3GL, ZNF385D, DDX54, H3P6, GRIA2, ZNF876P, VPS37D, FGFBP3, ADORA2B, TULP4, BCR, USP46, KCNAB1, PDE9A, INPP4B, SYNPR, RMP64, TRIP4, FCSK, ASIC4, CYP2D6, PTPRR,
PPM1B, SLC32A1, IMMP1L, CHST2, MDGA1, MAGOHB, UNC5D, SLC6A1, PNO1, RRP8, TMEM68, MIR7-3HG, MTHFD2L, CIT, RSPRY1, NUP93, CENPVL1, TCF20, ACVR2A, GAD2, SOX1, CLMB, FJX1, GTF3C6, MAPKAPK5,
MAGI1, TMEM9B, PCDH1, RTN4RL1, ZNF268, USP46-DT, PTPN1, NPPC, GNG2, LINC00260, LUC7L3, LARGE1, BRINP3, ZBTB44, KMT5B, SOWAHA, PENK, ZNRF2P1, TNNT1, CDH22, NYAP2, TIAM2, PTPRZ1, ZNF211, USP34,
ZNF609, LRP2BP, INSYN1, METTL6, ABAT, ZNF830, LINC01089, ZGRF1, MIB1, SNHG20, CNR1, TMEM108, PPT2, PTCHD4, L2HGDH, AMER2, PTPRG, GALNT14, KTN1-AS1, AGO2, PCDH8, MED13, CERS4, BCL9L, LOC440792,
USF3, ZBTB16, C7orf57, NR2F1-AS1, POLR1B, CHN2, NT5DC2, KCND3, TRAF3IP2-AS1, KCTD8, PCM1, TTYH1, ZFP69, H3Y1, ADAMTSL1, INTS6L, CCDC47, ZNF618, PHF21B, DIRAS2, VHL, CNOT6, SEZ6, RFC1, ADNP,
BMI1, ZNF358, H3-3A, KLHL2, KLHL26, MEX3C, CENPV, SLITRK4, PLAGL2, TMEM259, PLD5, SAP30, BRD7, GAS1, N4BP2L2, BTBD3, SPRY1, CNOT2, ZNF768, DLG2, CNPY2, ZC3H7A, CEBPA-DT, CTNNAL1, COQ9,
ZNF677, EXOSC1, ZNF691, AMT, TEKT2, MBIP, CLIP1, ANGEL2, DOK4, ZNF177, CGGBP1, RAD51D, ZNF432, PLPP5, CTDSPL, TOE1, TRAPPC6A, H3C8, AKAP7, TLCD1, A1BG, EPB41L4B, LCOR, LANCL3, ATP2B4,
TXNDC5, CSMD1, MLLT3, DDAH1, JAKMIP2, ARL10, SLAIN2, SBF2, CACNG8, HES5, EPC1, PLCH1, PIGG, ITGAE, RSBN1L, RAD9A, ZNF140, GAS7, UNC50, SLC24A3, AHCTF1, CHID1, EDRF1, BRWD3, NFYC-AS1,
CTAGE1, ZBTB7C, UCHL3, ZNF473, BAHCC1, CEP192, SPTSSA, TMED1, IVD, RPL35, ZNF346, PLPP3, RNF112, CLPP, TECPR2, RNF7, TRIM45, EGFEM1P, RAMP1, MTA1, CTAG1B, SLC35H1, VPS37A, ZFAS1, XKR4,
SUV39H2, ZNF616, FAAH2, MINPP1, TCTN1, CRIP2, TLE1, TMEM216, ZNF354C, LINC00619, PEX11A, DMPK, MAPKAPK5-AS1, SSPOP, NT5C3A, BICD1, ZC3H6, FARS2, MIEF1, RNF8, TNRC6C, HS1BP3, HP1BP3, ERCC8, FAT3,
HDHD5, TSTD2, TNKS2, NUP35, LINC01205, CCNO, SARM1, NTRK2, ASTE1, LINC00622, TMEFF2, COMMD8, WSCD2, AGL, LEFTY2, BHLHE22, AZGP1, DPY19L2P3, KIAA1549L, MIR9-1HG, GSE1, ZFR, ZNF26, DECR1, TAOK3,
PLK5, VMA12, PLIN5, RIDA, SUV39H1, GRK5, FGF13, LRFN2, CNNM4, RO60, MED4, TDP1, BRI3, ECE2, MAP3K5, MAPK4, TSPAN4, LOC440434, PAXIP1, PSPN, TAS2R10, KMT5C, CNTFR, URB2, DLG1,
LYRM2, TXNDC15, MPV17L, HNRNPR, DLK2, TRPC4, LRPAP1, USP30, ZFYVE26, DTWD1, HMGN2P15, TIMM29, SUGT1P3, METRNL, ZNF627, IDH2, YAE1, PURB, HMGN2P46, PEX7, PDE7A, KMT2D, BOLA1, SARDH, KDM3B,
UBE3D, SNHG10, PSME2, RPL37A, LOC440180, VRK3, RPS29, ZNF836, ZFP14, CUX2, TRAPPC11, YPEL1, FAM185A, ZNF501, EPC2, ST7L, CYP2R1, RASL11B, ADCY6, PDE12, ZNF24, ASB3, ZNRF3, KCTD16, PCED1A,
ANKRD49, MTNAP1, MACIR, ACSS1

Set: arcuate nucleus of medulla, left
